Relations of Homo sapiens CT47A8 in curated interaction databases, through Pathway Commons

CT47A8 interacts with CSAG2 (IntAct) [PMID 32761762]; CSAG3 (IntAct) [PMID 32761762].